microRNA set: striated muscle tissue development (GO:0014706)
Species: Homo sapiens
Database: miEAA, GO Annotations indirect mature

microRNAs (2):
hsa-miR-124-3p, hsa-miR-335-5p
